# abnormal thermal nociception

Organism: Mus musculus
Source: Mouse Genome Informatics, Mammalian Phenotype annotations of single-gene genotypes

abnormal capability to sense pain elicited by thermal stimulation

Genes whose perturbation gives this phenotype (17):
- Ager (advanced glycosylation end product-specific receptor): Ager<tm1.1Arnd>/Ager<tm1.1Arnd> PMID:15599399
- Apoe (apolipoprotein E): Apoe<tm1Unc>/Apoe<tm1Unc> PMID:9743578
- Bdkrb1 (bradykinin receptor, beta 1): Bdkrb1<tm1Bdr>/Bdkrb1<tm1Bdr> PMID:10859349
- Cdh8 (cadherin 8): Cdh8<tm1Mta>/Cdh8<tm1Mta> PMID:17392463
- F2rl1 (F2R like trypsin receptor 1): F2rl1<tm1Bpd>/F2rl1<tm1Bpd> PMID:11433347
- L1cam (L1 cell adhesion molecule): L1cam<tm1Mtei>/Y PMID:9354804
- Nos2 (nitric oxide synthase 2, inducible): Nos2<tm1Mrl>/Nos2<tm1Mrl> PMID:11379816
- Nr2f6 (nuclear receptor subfamily 2, group F, member 6): Nr2f6<tm1Ge>/Nr2f6<tm1Ge> PMID:15741322
- Ntsr1 (neurotensin receptor 1): Ntsr1<tm2Pang>/Ntsr1<tm2Pang> PMID:19223157
- Pdyn (prodynorphin): Pdyn<tm1Ute>/Pdyn<tm1Ute> PMID:11222667
- Prokr1 (prokineticin receptor 1): Prokr1<tm1Lex>/Prokr1<tm1Lex> PMID:16793879
- Rbfox3 (RNA binding protein, fox-1 homolog (C. elegans) 3): Rbfox3<tm1a(EUCOMM)Hmgu>/Rbfox3<tm1a(EUCOMM)Hmgu> PMID:27701470
- Scn10a (sodium channel, voltage-gated, type X, alpha): Scn10a<tm1Jwo>/Scn10a<tm1Jwo> PMID:10448219
- Scn11a (sodium channel, voltage-gated, type XI, alpha): Scn11a<em1Akoi>/Scn11a<+> PMID:27224030
- Slc6a4 (solute carrier family 6 (neurotransmitter transporter, serotonin), member 4): Slc6a4<tm1Kpl>/Slc6a4<tm1Kpl> PMID:12533631
- Trpa1 (transient receptor potential cation channel, subfamily A, member 1): Trpa1<tm1Jul>/Trpa1<+> PMID:16564016
- Trpv1 (transient receptor potential cation channel, subfamily V, member 1): Trpv1<tm1Jbd>/Trpv1<tm1Jbd> PMID:10821274

Further genes annotated to more specific terms (153):
Gnao1, Sod1, Gpr3, 9430015G10Rik, Ptgs2, Gria3, Trpv4, Trpm3, Gpr82, Rgs18, Ndn, Asic3, Hpcal4, Galr2, Dhtkd1, Pcsk2, Cnr1, Gt(ROSA)26Sor, Thop1, Lrp3, Vwa1, Uchl1, Ntrk1, Ppard, Adgrg1,
Capn7, Kmt5b, Avil, Prx, Ccdc141, Grm5, Gria4, Caskin1, Hdac4, Rnf170, Ngf, Gabra4, P2rx3, Trim14, Adora2a, Lpar5, Tlr2, Lgals1, Mcph1, Pde8a, Kcna1, Cacna2d3, Mettl15, Npepps, Snx11,
Arid1b, Aff2, Zfhx2, Abcc4, Slc6a2, Grin2a, Pitx3, Nfkb1, Atp1a3, Tecpr2, Rac3, Pirt, Tafa1, Prlhr, Arx, Ighmbp2, Gabbr1, Gabbr2, Ireb2, Atpsckmt, Fmr1, Htr1f, Htr7, Tmprss9, Cdk5r1,
Faah, Prkar1b, Grk5, Nav2, Adora1, Slc9a9, Gbx1, Col1a1, Hivep2, B3gnt3, Grik5, Tlr4, Scn9a, Smc6, Sema6c, Adnp, Drgx, Ppm1f, Ucp2, Kcna6, Chd7, Hmgn3, Lxn, Rab18, Ptprz1,
Lep, Hoxb8, Zfp106, Cacna1a, Nf2, Clcn6, Kcnd2, Il10, Rgsc796, Frzb, Tpp1, Git2, Nmur2, Mrgprd, tmgc38, Whrn, P2rx2, Bace1, Hoxd1, Slc12a5, Trpv3, Slc33a1, Cntnap2, Frmpd4, Rapgefl1,
Lmo7, Trpc6, Retreg1, Oprm1, Smn1, Shank3, Mgll, Acp3, Kcnip3, Fxr2, Bambi, Slc40a1, Hdc, Marveld1, Mmp24, Ppp2r5d, Cdca8, Cacna1b, Elp1, Mecp2, P2rx6, Pstpip2, Rars1, Oprl1, Ctsc,
Ptgs1, Trpm8, Ntsr2

Identifier: MP:0002733
Synonyms: abnormal response to temperature
Parent terms: is a abnormal touch/nociception
Child terms with annotated genes: increased thermal nociceptive threshold (109); decreased thermal nociceptive threshold (55)
